# VAX2 (ventral anterior homeobox 2)

Organism: Homo sapiens
Source: ChEA3 tissue library, cervix
Content: genes co-expressed with the factor in samples of this tissue

Co-expressed genes (300):
CARD18, GABRD, RP11-815N9.2, TUBB4A, SLC8A2, RAB39B, NALF2, SRXN1, RNASEH1P1, AC133551.1, TMEM179, MAGEA4, SOX2, OTOL1, TP53TG3F, DCDC2, RGS4, HMX1, NF1P8, KIF1A, GRID2, KAAG1, RP11-510P12.1, HSPA1B, RP5-961K14.1,
CA8, RP11-364B14.3, KLHDC8A, MMRN1, MKNK2P1, SEMA3D, BEND4, AC243734.1, SOX8, GATA4, MRPS36P5, KISS1R, SYT3, AC092013.1, LIN28B, RP11-404K5.1, SPMIP2, INA, HMGB3P18, RP11-191H23.1, USP44, TP53TG3C, RP11-47A17.2, KIF5A, KCNH2,
DASS-161H22.6, TP53TG3GP, OR8A1, CBLN1, NF1P10, DEFB134, RPE65, TBC1D3P1, TUBB2B, ENTREP2, MED15P8, RP11-129H15.1, GLDC, TINAG, RP11-710M11.1, CACNG7, CUX2, GS1-600G8.4, CAMKV, RP11-536C10.17, RP5-1033K19.2, HCRTR2, CES5AP1, PALM3, CLUHP4,
GJA3, TMEM183AP1, SUMO1P1, NLRP4, SNCB, KCNC3, SCG2, NR5A2, PPP1R1A, RP11-436H11.1, CYP1D1P, PRRT4, TMEM88, ZSCAN1, ZNF280A, CDRT15P10, C2orf69P1, HOXD1, CCT7P2, ATXN3L, VAX1, RP11-432M8.17, PPM1E, SP3P, MYOZ2,
ATP6V1B1, CALCR, ZNF705G, EFNB3, CCDC63, ACTL6B, PAX2, HSP90AA1, CTNNA3, PIANP, RP11-15H7.2, ISYNA1, OLIG2, CH507-236L23.2, CH507-338C24.2, C1orf115, KIF5C, SEMA3E, NKAIN1P1, IGHV2OR16-5, ZNF705D, ADGRB1, ADGRG6, LINGO1, PALD1,
SCAMP5, PHF21B, TOX, TRIM48, RPSAP54, DRD5P2, NPPC, NMS, RPSAP12, YTHDF2, MAGEA10, LRRC53, UBC, PCSK1N, DPP3P2, XXBAC-BPG32J3.22, TGIF2LX, DUX4L19, IGLON5, PM20D1, SPRY1, SLC25A5P7, PRAME, PRR36, RP11-165D20.1,
RP11-261B23.1, DNAJB1, MLLT10P2, CMTM8, PARP1P2, MEIOB, ELOCP18, CH17-13I23.1, CLUHP5, AP000350.10, UBE2SP1, HSPA8, DSCR4, RNF128, TP53TG3B, CCDC106, ACTG1P22, RP1-186E20.1, KCNQ2, MAB21L2, CRMP1, PDZD4, TATDN2P3, CTD-2319I12.9, GNAT3,
RP11-81H14.4, GPC3, CACNA2D2, GPC4, LDHBP3, SYN1, NF1P7, HTR6, GAP43, LY6H, HBQ1, SOSTDC1, AC104073.1, RP11-763B22.7, ERHP2, ZNF705CP, TBPL2, ADAM2, MAGEC1, REEP2, ZNF849P, CDH18, CYP26A1, CNN2, UCHL1,
RP11-554D14.2, RP11-178C3.8, RP11-746M1.2, SCCPDH, DACT2, DNAJA1P5, CT476828.21, CT476828.5, SLC32A1, PAX3, HMOX1, RNASEH1P2, RP11-257I8.1, KCTD17, DRD5, CFAP77, TDRP, MRPL9P1, HSPA1A, NKX2-5, PNMA8A, ERBB4, RP11-536C10.20, FBLL1, CHRNA4,
NMBR, MAGEA5P, MAGEA2, CT476828.20, PDE4DIPP1, TCF15, DPYSL5, TUBBP2, FAM90A7, ACTBP1, SYN2, AC136612.1, TUBB3, ATP1A3, CCDC140, CITED1, TRIML1, OLFM3, SOCS5P5, BTG4, MGAT3, LRRC3B, PANX3, GNAQP1, ANKRD1,
SAE1, AC145212.2, CCT6A, C2orf72, FAM169A, RP11-641C17.2, IMP4, OTX2, ZFP69B, REG3G, STIP1, GAGE10, RP11-554D14.4, EMID1, RP11-183G22.1, CLIC4P3, OR2H2, GTSF1, UQCRFS1P3, FGFR3P5, AC009477.7, MRPL40P1, SMKR1, SMARCB1, MGARP,
RP11-494M8.1, CT45A1, KDM1A, MED12L, ADAM18, CHCHD2P9, CTB-147C22.3, RPL7AP71, RP5-860F19.8, COL26A1, RARRES2P6, HSP90AB1, FOXG1, NID1, PRPF19P1, KCNC1, RP11-673C5.1, ATP5PBP7, NKAIN1, KRT8P36, BOLA2P3, RBP4, AC004159.1, CNTFR, MYH8
